PMC9775567-biomolecules-12-01837.nxml--NR3C1 15 NR3C1
Homo sapiens, Enrichr library Rummagene transcription factors

Study: PMC9775567
Set type: gene sets mined from supplementary tables of open-access papers
Resource: https://rummagene.com/

Genes (15):
- CEBPA (CCAAT enhancer binding protein alpha)
- CLU (clusterin)
- CREB1 (cAMP responsive element binding protein 1)
- ETS1 (ETS proto-oncogene 1, transcription factor)
- FOS (Fos proto-oncogene, AP-1 transcription factor subunit)
- HSPD1 (heat shock protein family D (Hsp60) member 1)
- JUN (Jun proto-oncogene, AP-1 transcription factor subunit)
- KMT2A (lysine methyltransferase 2A)
- MAFF (MAF bZIP transcription factor F)
- MVP (major vault protein)
- NR3C2 (nuclear receptor subfamily 3 group C member 2)
- NR4A1 (nuclear receptor subfamily 4 group A member 1)
- POU2F1 (POU class 2 homeobox 1)
- RARA (retinoic acid receptor alpha)
- SMARCC1 (SWI/SNF related BAF chromatin remodeling complex subunit C1)
